# mitochondrial myopathy, episodic, with optic atrophy and reversible leukoencephalopathy

Organism: Homo sapiens
Source: GenCC gene-disease validity submissions

Genes (1):
- FDX2 (ferredoxin 2): moderate (autosomal recessive, Ambry Genetics); strong (autosomal recessive, Labcorp Genetics (formerly Invitae)) PMID:24281368 PMID:30010796

Identifier: MONDO:0020714
